Organism: Schizosaccharomyces pombe
Source: PomBase single-locus phenotype annotations

Genes whose perturbation gives this phenotype (32):
- ace2 (DNA-binding transcription factor Ace2): ace2delta (deletion, microscopy) PMID:15689498; ace2delta (deletion, microscopy) PMID:18272786
- bir1 (survivin Bir1): bir1+ (wild_type, Overexpression, microscopy) PMID:10571085
- cdc15 (F-BAR domain protein Cdc15): cdc15-core4E (amino_acid_mutation, Not assayed or wild type, microscopy) PMID:26702831; cdc15-22 (amino_acid_deletion_and_mutation, Not assayed or wild type, microscopy) PMID:40114852
- cdc4 (myosin II light chain cdc4): cdc4-8 (amino_acid_mutation, Not assayed or wild type, microscopy) PMID:15265986
- cdc8 (tropomyosin): cdc8-27 (amino_acid_mutation, Not assayed or wild type, microscopy) PMID:20110347
- chs2 (chitin synthase-like protein 2): chs2+ (wild_type, Overexpression, microscopy) PMID:16772338
- ckb1 (CK2 family regulatory subunit Ckb1): ckb1+ (wild_type, Overexpression, microscopy) PMID:8264625
- csc1 (FHA domain-containing protein): csc1delta (deletion, microscopy) PMID:23297348
- erg4 (C-24(28) sterol reductase Erg4): erg4delta (deletion, microscopy) PMID:7983142
- fkh2 (DNA-binding forkhead transcription factor Fkh2): fkh2delta (deletion, microscopy) PMID:15509866
- grn1 (GTPase Grn1): grn1delta (deletion, cell growth assay) PMID:16251348
- lkh1 (dual-specificity): lkh1+ (wild_type, Overexpression, microscopy) PMID:12565823
- mbx1 (DNA-binding transcription factor, MADS-box Mbx1): mbx1delta (deletion, microscopy) PMID:15509866
- mcs6 (transcription factor TFIIH associated cyclin-dependent protein kinase Mcs6): mcs6::ura4+ (disruption, Null, microscopy) PMID:8557036
- mkh1 (MEK kinase (MEKK) Mkh1): mkh1delta (deletion, cell growth assay) PMID:9199286
- myo1 (myosin I myo1): myo1+ (wild_type, Overexpression, microscopy) PMID:19808887
- myo2 (myosin II heavy chain myo2): myo2-E1 (amino_acid_mutation, Not assayed or wild type, microscopy) PMID:15265986; myo2-E1 (amino_acid_mutation, Not assayed or wild type, microscopy) PMID:15743909; myo2+ (wild_type, Overexpression, microscopy) PMID:20110347
- myp2 (Myo3-like myosin II heavy chain myp2): myp2delta (deletion, microscopy) PMID:16772338; myp2::his7 (disruption, Null, microscopy) PMID:9398685
- naa25 (NatB N-acetyltransferase complex regulatory subunit Naa25): naa25delta (deletion, microscopy) PMID:20807799
- nda3 (beta-1 tubulin): ben1- (unknown, Not assayed or wild type, microscopy) PMID:6887245
- nrm1 (protein nrm1): nrm1delta (deletion, microscopy) PMID:25533348
- par1 (serine/threonine protein phosphatase PP2A regulatory subunit B-56 Par1): par1delta (deletion, microscopy) PMID:11707284
- ppb1 (calcium-dependent serine/threonine protein phosphatase calcineurin catalytic subunit Ppb1): ppb1::ura4+ (disruption, Null, microscopy) PMID:7983142
- pxl1 (paxillin-like protein Pxl1): pxl1delta2,3 (partial_amino_acid_deletion, Not assayed or wild type, microscopy) PMID:18256290; pxl1delta (deletion, microscopy) PMID:18256290; pxl1delta (deletion, microscopy) PMID:18272786; 3 more
- rgf3 (RhoGEF for Rho1, Rgf3): rgf3+ (wild_type, Overexpression, microscopy) PMID:15546915
- rho1 (Rho family GTPase Rho1): rho1-Q64L (amino_acid_mutation, Overexpression, microscopy) PMID:9491802; rho1-G15V (amino_acid_mutation, Overexpression, microscopy) PMID:9491802
- rng2 (IQ motif containing GTPase activating protein): rng2-D5 (amino_acid_mutation, Not assayed or wild type, microscopy) PMID:29343550
- sec9 (protein transport protein): sec9-L228P (amino_acid_mutation, Not assayed or wild type, microscopy) PMID:16272747
- sep1 (DNA-binding forkhead transcription factor Sep1): sep1delta (deletion, microscopy) PMID:15689498
- sgf73 (SAGA complex deubiquitinating submodule subunit Sgf73): sgf73delta (deletion, microscopy) PMID:23173672
- sid1 (PAK-like GC kinase Sid1): sid1-125 (amino_acid_mutation, Not assayed or wild type, microscopy) PMID:16325501
- ulp1 (SUMO deconjugating enzyme Ulp1): ulp1delta (deletion, microscopy) PMID:11884512

Further genes annotated to more specific terms (4):
imp2, sec10, sec6, sec8

Phenotype: elongated multinucleate multiseptate vegetative cell, single septa between nuclei
A cell morphology phenotype observed in the vegetative growth phase of the life cycle in which a cell is longer than normal, has three or more nuclei and two or more septa, and the septa are not grouped together, but are located so as to form separate compartments with a single nucleus in each.
Identifier: FYPO:0001253
Synonyms: elongated multinucleate multiseptate cell, single septa between nuclei during vegetative growth; elongated multiseptate cell, with three or more nuclei and single septa between nuclei during vegetative growth; elongated multiseptate vegetative cell, with three or more nuclei and single septa between nuclei
Parent terms: is a elongated multinucleate vegetative cell; is a elongated multiseptate vegetative cell; is a elongated multinucleate multiseptate cell, single septa between nuclei
Child terms with annotated genes: inviable elongated tetranucleate triseptate vegetative cell, single septa between nuclei (4)
